Granulocyte, Blood
Homo sapiens, CellMarker 2.0

Cell Ontology: CL:0000094
Papers: Surface APRIL Is Elevated on Myeloid Cells and Is Associated with Disease Activity in Patients with Rheumatoid Arthritis. The Journal of rheumatology 2015 (PMID 25729037) | Integrative Single-Cell RNA-Seq and ATAC-Seq Analysis of Human Developmental Hematopoiesis. Cell stem cell 2020 (PMID 33352111) | No detectable alloreactive transcriptional responses under standard sample preparation conditions during donor-multiplexed single-cell RNA sequencing of peripheral blood mononuclear cells. BMC biology 2021 (PMID 33472616) | Single-Cell Profiling of Kidney Transplant Recipients With Immunosuppressive Treatment Reveals the Dynamic Immune Characteristics. Frontiers in immunology 2021 (PMID 33959124)
Tissue: Blood
Condition: normal

Marker genes (5):
- GATA2 (GATA binding protein 2): experiment (PMID 33472616)
- AZU1 (azurocidin 1): experiment (PMID 33352111)
- PRTN3 (proteinase 3): experiment (PMID 33352111)
- CEACAM8 (CEA cell adhesion molecule 8): reported as CD66b; experiment (PMID 25729037, 33959124)
- MPO (myeloperoxidase): experiment (PMID 33352111)
